# isoprenoid binding

Organism: Mus musculus
Source: miEAA, miRPathDB GO Molecular function mature

microRNAs (9):
mmu-miR-1191b-3p, mmu-miR-1224-5p, mmu-miR-130a-3p, mmu-miR-130b-3p, mmu-miR-301a-3p, mmu-miR-3079-5p, mmu-miR-34b-3p, mmu-miR-466f-5p, mmu-miR-7650-3p
